# SMDT1

Organism: Homo sapiens
Source: miEAA, miRTarBase mature

microRNAs (20):
hsa-miR-5681a, hsa-miR-497-5p, hsa-miR-3173-3p, hsa-miR-3665, hsa-miR-15b-5p, hsa-miR-6891-5p, hsa-miR-6838-5p, hsa-miR-6878-5p, hsa-miR-424-5p, hsa-miR-3619-5p, hsa-miR-125a-3p, hsa-miR-195-5p, hsa-miR-16-5p, hsa-miR-548e-5p, hsa-miR-6730-5p, hsa-miR-214-3p, hsa-miR-615-3p, hsa-miR-488-3p, hsa-miR-15a-5p, hsa-miR-761
